# Primary somatosensory area, lower limb, layer 6a

Organism: Mus musculus
Source: Enrichr library Allen Brain Atlas
Set type: genes expressed above or below the brain average in a brain structure
Resource: http://www.brain-map.org/

Up-regulated or higher (301):
Rab3gap2, Sntg1, Dusp7, Pcdhb4, CCL21, E2f8, Lman1, Dut, PCDHGB3, Smpd1, Pex11a, Hnrnpab, Gpr146, Scrn1, Cd300c, Avpr1a, Taf1a, Bhlhe40, Hs3st2, Fam8a1, Layn, Afap1l1, UGT2B7, Dnaja2, Fbxl3,
Hddc3, Bnip3, Melk, Pld4, Cdkn2aip, Smap1, Ctnna2, Nrl, Psmf1, Rack1, Ly6e, Trak2, Sytl2, Ntm, Tnpo2, Abcf2, Zkscan1, Egfl7, Tsga10, Tmed9, Fhod3, Qtman, Ulk3, C7ORF26, Slfn5,
Stac2, Mgat2, Tmem63c, Camk1g, Sel1l, Zfp637, Lnpep, Uqcrc1, Ints7, Spire1, Gpa33, Cenpb, Dr1, D130043K22Rik, Cdipt, Rab39b, Pgam5, H1f6, Dnase1l2, Slc7a1, Nudt4, Pip5k1a, Ubash3a, Mapk10, Dnajc13,
Ticam2, Trim32, Arfgef1, Abcb7, Kdm2a, Usp14, Fbxl2, Crebbp, Clk3, C11ORF57, Omd, Pir, Ptpn11, Zc3h6, Pamr1, Dlst, Ppp6r1, Faf2, Hdlbp, Pik3r1, Tesmin, Asb7, Ppid, Gemin6, Myo5a,
Ppt2, Psmd2, Cox19, Myh4, Gfra2, Zfp143, Rock1, Kash5, Il17ra, Mras, Psme4, Dusp3, Slc13a5, Emid1, Afg1l, Tbrg1, Pmpca, Amn1, Hgs, Vapa, Ripk4, Rnf8, Or10j5, Ntpcr, C2ORF47,
Mical3, Pdlim5, Rxfp2, Ptf1a, Arl5c, Htr2a, Katnal1, Yipf1, Echdc1, Gins1, Dpp9, SLC35E2B, Bpnt1, Myl4, Rab11fip4, Mmgt1, Phf12, Rmi1, Cul3, Sh3bp5l, Cdh12, Wdr4, Kpna3, 4933427D14Rik, Rapgef1,
Tmeff1, ZNF471, Ngrn, Zfp260, Tor2a, Ccnc, Tpst2, Grm3, Marchf5, Dgki, Gpcpd1, Syt13, Tada3, Ppfia3, Ubxn1, Plpp7, Bend5, C14ORF93, Cggbp1, Coq9, Zfp74, Plcg1, Tnfsf18, Strbp, Srp68,
Cacnb4, KIAA1715, Ndfip2, Pip4p2, Grk6, Cyfip2, Prpf8, Tcf21, Itgav, Rbm19, Msrb2, Cadm2, Efna5, Exoc1, Rhobtb2, Usp13, Trp53inp1, Thap4, Zpbp, Satb1, Lpcat4, Ccdc25, Dennd5b, Serinc2, Adrb1,
Gale, Higd2a, Mnt, Ttc7, Scrg1, Pak5, Irgq, Ezh1, Fuca2, Wnk2, Akap6, Apba2, Cpped1, Meis3, 4833439L19Rik, Cacng2, Hes5, Snx14, Mrpl48, Neurog1, Sulf2, Herpud1, Ptpn2, Nanos1, Nup35,
Mllt3, Tbc1d30, Unc45a, Arhgap32, Ltbr, Slitrk5, Krt80, Tor1aip2, Tubgcp6, Nup160, Cdkn1b, Fat3, Rbm18, Dync2i1, Egr4, Camk2g, Pdgfc, Clstn2, Tnfrsf8, Tmem33, Gnl1, Inppl1, Ift172, Pacc1, Herc4,
Lrp1, Drp2, Kcnq5, Wnt10a, Wee1, Actr8, Ndufc2, Alg6, Ccdc59, Kcna6, Sort1, Ubxn6, Prickle1, Dll4, Ide, Wwc1, Aco1, Elp2, Nek6, Ttbk1, Fbxl5, Usp32, FAM205A, Lratd2, Nlgn1,
Sp2, Ppm1l, Ephb6, Chaf1b, Mbip, Atrx, Gipc1, Creg2, ZNF597, Pcdha12, Spock1, Ufd1, Hgf, Cramp1, Ak2, Hacd2, Actbl2, Apbb3, Igsf9b, Mta2, Amdhd1, Acsl1, Brf2, C12ORF45, Ube4a,
Fgfr1op2

Down-regulated or lower (300):
Abcc6, Abhd5, Accs, Acot8, ACSM2A, Adam28, Adamts1, Akr1d1, Aldh9a1, Alppl2, Amdhd2, Amigo2, Ankk1, Ap3s2, Apool, Aqp4, Arpc2, Art4, Asb14, Asb9, Aspm, Atp6v0a4, Baiap2l1, Baiap3, Bbox1,
Bche, Best2, Bpi, Bpifa1, Bpifb4, C10ORF11, C12ORF29, C12ORF71, C17ORF74, C17ORF89, C19ORF38, C1ql2, C22ORF23, C6ORF165, Cachd1, Calb2, Camsap1, Capsl, Casp9, Casq1, Cav1, Cbln3, Ccdc83, Cd109, Cd69,
Chad, Cideb, Clic6, Cnn3, Col4a5, Col5a2, Col6a6, Creb3l1, Ctnna3, Cyp26a1, Cyp2e1, Ddx3x, Crp, Dnai7, Dnajc5g, Dnali1, Dnase1, Dsc2, Dsp, Dytn, Eddm3b, Edem1, Eef1d, Efhd1, Ehd4,
Elmo3, Emg1, Eml3, Enox2, Epo, Ermap, Fank1, Fgd5, Fgf15, Folr2, Foxb1, Gabrq, Gal, Galm, Galr1, Gfra1, Ghr, Gk, Gkap1, Glb1l3, Glra3, Gmps, Gnat1, Gpc6, Gpn3,
Gpr108, Gpr132, Gpr62, Gprasp3, Gtf3c2, Ngb, Haus4, Hebp2, Hmgcs2, Hopx, Hpse2, Htr2b, Htr2c, Idh2, Ifne, Igf2, Ikzf1, Il17rb, Il1r2, Il7r, Impg1, Iqcf1, Iqck, Isl1, Isoc1,
Itgb6, Izumo1, Jmjd8, Kcne4, Kcnk7, Kcp, Kctd19, KIAA1751, KIAA1804, Kif18b, Klk4, Klrb1, Lamb2, Lctl, Letmd1, LGALS9B, Lhfpl3, Lhx5, LOC728637, LOC730159, Lrig1, Lrrc63, Ltbp1, Ly6g5b, Mageb1,
Maob, Ebf3, Masp2, Mcm2, Mcm6, Mgp, Micall2, Mlc1, Mmp9, Morc4, Mpp4, Mrgprx3-ps, Ms4a3, Mtfr1, Mylk, Naga, Ndufaf2, Necab2, Nrf1, Nfil3, Nid1, Nlrp5, Myc, Notch4, Npbwr1,
Nr2e3, Nrp2, Nsun6, Nts, Olfml1, Oprm1, Or11h6, Or1n2, Or4m1, Or51i2, Or52d1, Pacrgl, Pax7, Pcdhb1, Pcsk6, Pde1c, Pde6b, Pdp2, Pdpn, Peg10, Peli2, Pgap1, Pigp, Plcb2, Plcb3,
Plcd1, Plch1, Plekhf2, Poc1b, Pofut2, Ppil1, Prdx6, Prlhr, Prpf40b, Prph2, Prrx2, Prss42, Psapl1, Pudp, Qprt, Rec8, Ret, Rftn1, Rfx3, Rgs1, Rhbdf2, Rinl, Ripk3, Rnf222, Rps12,
Rrad, Rtel1, Rtl4, Sall3, Scarb1, Sec31b, Sema3d, Sh2d1a, Sh2d1b1, Shh, Shq1, Siglece, Skap1, Slc13a3, Slc17a6, Slc18a2, Slc2a4, Slc43a1, Slc6a12, Smoc1, Smtn, Sntb1, Snx22, Sparc, Spo11,
Stat3, Steap4, Styxl2, Tacr3, Tas1r2, Tas2r142-ps5, TAS2R7, Tbc1d4, Tcfl5, Polk, Thsd4, Tlr7, Tmem117, Tmem171, Tmem181a, Tmem221, Tmem37, Tmem63a, Tmub1, Tnip3, Tnn, Tpd52l1, Ttll3, Txnip, Uaca,
Ucp2, Umod, Upf2, Usp50, Vangl2, Vav1, Vpreb3, Vsig1, Vwa1, Wtip, Xrcc3, Zan, Zbtb20, Zbtb49, Zc3h8, Zfhx3, Zfp423, Zfp474, Zfp518a, Zfp618, Zfp667, ZNF208, ZNF395, Zng1, Zswim2
